GO term: commissural neuron axon guidance
Species: Mus musculus
Database: Gene Ontology annotations
Description: The process in which the migration of an axon growth cone of a commissural neuron is directed to its target in the brain in response to a combination of attractive and repulsive cues.
Identifier: GO:0071679
Synonyms: commissural neuron axon pathfinding
Parent terms: is a axon guidance
Aspect: biological process
Evidence codes: IBA biological aspect of ancestor; IDA direct assay; IEA electronic annotation; IGI genetic interaction; IMP mutant phenotype; ISO sequence orthology

Genes annotated directly (15):
- Fzd3 (frizzled class receptor 3): acts upstream of or within, IMP (occurs in commissural neuron; occurs in future spinal cord) PMID:14671310
- Vegfa (vascular endothelial growth factor A): involved in, IMP (occurs in retinal ganglion cell; occurs in optic chiasma) PMID:21658587; IDA (occurs in retinal ganglion cell; occurs in optic chiasma) PMID:21658587
- Smo (smoothened, frizzled class receptor): involved in, IBA; ISO
- Ncam1 (neural cell adhesion molecule 1): involved in, IGI with Gdnf (occurs in floor plate spinal cord region) PMID:22998873
- Gdnf (glial cell line derived neurotrophic factor): involved in, IGI with Ncam1 (occurs in floor plate spinal cord region) PMID:22998873
- Ephb2 (Eph receptor B2): involved in, IMP PMID:8689685
- Nrp1 (neuropilin 1): involved in, IMP (occurs in retinal ganglion cell; occurs in optic chiasma) PMID:21658587
- Nfib (nuclear factor I/B): involved in, IMP PMID:19961580
- Dag1 (dystroglycan 1): acts upstream of or within, IMP (occurs in future spinal cord) PMID:23217742
- Shh (sonic hedgehog signaling molecule): involved in, ISO
- Ryk (receptor-like tyrosine kinase): acts upstream of or within, IMP (occurs in commissural neuron; occurs in telencephalon) PMID:16723543; IMP (occurs in commissural neuron; occurs in corpus callosum) PMID:16723543
- Robo3 (roundabout guidance receptor 3): involved in, IMP PMID:18466743
- Ptch1 (patched 1): involved in, ISO; IEA
- Adam17 (a disintegrin and metallopeptidase domain 17): involved in, IEA; ISO
- Nell2 (NEL-like 2): involved in, IMP PMID:32198364; IEA; ISO

Shown not to apply (1):
- Vegfa : involved in, IDA PMID:21658587
